# age related macular degeneration 4

Organism: Homo sapiens
Source: Rat Genome Database disease ontology annotations
Evidence codes: EXP inferred from experiment; IAGP association of genotype and phenotype; ISS sequence or structural similarity

An age related macular degeneration conferred by variation in the CFH gene on chromosome 1q31.

Genes annotated directly (1):
- CFH (complement factor H): EXP from CTD; IAGP from ClinVar; IAGP from OMIM; 74 more

Identifier: DOID:0110017
Synonyms: ARMD4
Parent terms: is a age related macular degeneration
